# UV protection

Organism: Canis lupus familiaris
Source: Gene Ontology annotations
Aspect: biological process
Evidence codes: IEA electronic annotation

Any process in which an organism or cell protects itself from ultraviolet radiation (UV), which may also result in resistance to repeated exposure to UV.

Genes annotated directly: involved in, IEA (4):
CAT GPX1 MFAP4 XPA

Identifier: GO:0009650
Synonyms: ultraviolet protection
Parent terms: is a response to UV
